ventral globus pallidus
Homo sapiens, Harmonizome dataset TISSUES Text-mining Tissue Protein Expression Evidence Scores

Set type: tissue
Association: protein-tissue associations from automated text-mining of biomedical literature
Measurement: association by text-mining

Genes (92):
CHAT, TAC1, OPRM1, FOS, PVALB, PORCN, GAD2, NTS, GRM7, CALB1, ACHE, OXTR, TH, NPS, PPM1F, PENK, GRM5, SLC17A8, TACR1, DRD2, GRM2, PDYN, TACR3, CALB2, NPY,
HTR2C, HPCAL1, NPFF, PSENEN, PNKD, INSRR, HTR1A, NAPEPLD, DAD1, SLC18A3, DRD3, GYPE, VSNL1, NLGN2, TECTA, SV2B, CA4, ABCE1, GRIA2, CARTPT, SCG2, LHB, LSAMP, CCK, NLN,
SST, AVPR1A, SCGN, GRM1, TMEM245, HTR1B, SV2A, AKR7A2, SNCB, KCNJ4, TAC3, GRIA1, HCRT, SLC17A6, CAMK2A, PPP1R9B, BCS1L, SLURP1, CYP19A1, PRLR, NAIP, DBH, SNCG, AVP, GABBR1,
GRIN2D, CNR1, AP1M2, AP2M1, PTBP1, SLC32A1, WARS1, TXNL4B, STAB2, CGA, GRM4, PPP1R1B, CA13, MAOB, PKD2, SYP, ARPP21
